negative regulation of receptor catabolic process (GO:2000645)
Homo sapiens, miEAA, GO Annotations indirect mature

microRNAs (1):
hsa-miR-34a-5p
